GO term: troponin complex
Species: Bos taurus
Database: Gene Ontology annotations
Description: A complex of accessory proteins (typically troponin T, troponin I and troponin C) found associated with actin in muscle thin filaments; involved in calcium regulation of muscle contraction.
Identifier: GO:0005861
Parent terms: is a protein-containing complex; part of striated muscle thin filament
Child terms with annotated genes: cardiac Troponin complex (2)
Aspect: cellular component
Evidence codes: IBA biological aspect of ancestor; IEA electronic annotation

Genes annotated directly (1):
- TNNI2 (troponin I2, fast skeletal type): part of, IEA

Genes annotated directly: part of, IEA; IBA (5):
- TNNI1 (troponin I1, slow skeletal type)
- TNNI3 (troponin I3, cardiac type)
- TNNT1 (troponin T1, slow skeletal type)
- TNNT2 (troponin T2, cardiac type)
- TNNT3 (troponin T3, fast skeletal type)

Further genes annotated to more specific terms (1):
TNNC1
